# GO0045322 unmethylated cpg binding

Organism: Rattus norvegicus
Source: miEAA, miRWalk GO mature

microRNAs (1):
rno-miR-132-3p
